microRNA set: negative regulation of DNA methylation-dependent heterochromatin formation (GO:0090310)
Species: Mus musculus
Database: miEAA, GO Annotations indirect mature

microRNAs (20):
mmu-miR-3085-3p, mmu-miR-15a-5p, mmu-miR-19b-3p, mmu-miR-129-2-3p, mmu-miR-155-5p, mmu-miR-3970, mmu-miR-350-3p, mmu-miR-5127, mmu-miR-1896, mmu-miR-199b-3p, mmu-miR-672-5p, mmu-miR-3064-5p, mmu-miR-1981-5p, mmu-miR-150-5p, mmu-miR-1971, mmu-miR-149-5p, mmu-miR-29a-3p, mmu-miR-181b-5p, mmu-miR-30b-5p, mmu-miR-129-1-3p
